Organism: Homo sapiens
Source: miEAA, NPInter precursor

microRNAs (1):
hsa-mir-206

microRNA set: NONHSAG042555
